Gene list: PMC8720168-10875 2021 1183 MOESM7 ESM.xlsx-data And Gnomad MAF Chi Sq BH c-Gene MAF
Species: Homo sapiens
Database: Enrichr library Rummagene transcription factors
Study: PMC8720168
Set type: gene sets mined from supplementary tables of open-access papers
Resource: https://rummagene.com/

Genes (54):
- TICAM1 (TIR domain containing adaptor molecule 1)
- NOD2 (nucleotide binding oligomerization domain containing 2)
- TERT (telomerase reverse transcriptase)
- NLRP3 (NLR family pyrin domain containing 3)
- POLR3C (RNA polymerase III subunit C)
- CTLA4 (cytotoxic T-lymphocyte associated protein 4)
- GATA2 (GATA binding protein 2)
- NLRP12 (NLR family pyrin domain containing 12)
- IRF4 (interferon regulatory factor 4)
- THBD (thrombomodulin)
- ELANE (elastase, neutrophil expressed)
- IRF3 (interferon regulatory factor 3)
- CARD14 (caspase recruitment domain family member 14)
- PSTPIP1 (proline-serine-threonine phosphatase interacting protein 1)
- CFTR (CF transmembrane conductance regulator)
- CFH (complement factor H)
- CFHR4 (complement factor H related 4)
- REL (REL proto-oncogene, NF-kB subunit)
- TNFRSF13B (TNF receptor superfamily member 13B)
- SPINK5 (serine peptidase inhibitor Kazal type 5)
- IL2RG (interleukin 2 receptor subunit gamma)
- TNFRSF1A (TNF receptor superfamily member 1A)
- CD46 (CD46 molecule)
- CFB (complement factor B)
- ITGB2 (integrin subunit beta 2)
- TAP1 (transporter 1, ATP binding cassette subfamily B member)
- CHD7 (chromodomain helicase DNA binding protein 7)
- STAT1 (signal transducer and activator of transcription 1)
- MEFV (MEFV innate immunity regulator, pyrin)
- SKIC2 (SKI2 subunit of superkiller complex)
- RTEL1 (regulator of telomere elongation helicase 1)
- KMT2A (lysine methyltransferase 2A)
- SRP72 (signal recognition particle 72)
- ACD (ACD shelterin complex subunit and telomerase recruitment factor)
- UNC13D (unc-13 homolog D)
- SLC39A7 (solute carrier family 39 member 7)
- SKIC3 (SKI3 subunit of superkiller complex)
- TINF2 (TERF1 interacting nuclear factor 2)
- KMT2D (lysine methyltransferase 2D)
- XIAP (X-linked inhibitor of apoptosis)
- PRF1 (perforin 1)
- FANCG (FA complementation group G)
- ERBIN (erbb2 interacting protein)
- AIRE (autoimmune regulator)
- C3 (complement C3)
- CFHR3 (complement factor H related 3)
- TCF3 (transcription factor 3)
- FANCD2 (FA complementation group D2)
- TBX1 (T-box transcription factor 1)
- IL17RA (interleukin 17 receptor A)
- BIRC8 (baculoviral IAP repeat containing 8)
- POLD1 (DNA polymerase delta 1, catalytic subunit)
- CFI (complement factor I)
- FAS (Fas cell surface death receptor)
